Exonuclease
Homo sapiens, Human Protein Atlas

Genes (51):
AEN, APEX1, APEX2, CNOT6, CNOT6L, CNOT7, CNOT8, DCLRE1B, DCLRE1C, DDX1, DIS3, DIS3L, DIS3L2, DXO, ERI1, ERI2, ERI3, EXD2, EXD3, EXO1, EXO5, EXOSC10, FAN1, FEN1, HELZ2,
ISG20, ISG20L2, MEIOB, MGME1, MRE11, PAN2, PARN, PDE12, PLD3, PLD4, PNLDC1, PNPT1, POLD1, RAD9A, REXO1, REXO2, REXO4, REXO5, TATDN2, TDP1, TREX1, TREX2, TRIR, WRN, XRN1,
XRN2
